# signaling receptor regulator activity

Organism: Rattus norvegicus
Source: Gene Ontology annotations
Aspect: molecular function
Further genes annotated only to more specific terms: 598
Evidence codes: IBA biological aspect of ancestor; IDA direct assay; IEA electronic annotation; IMP mutant phenotype; ISO sequence orthology

Binds to and modulates the activity of a receptor.

Genes annotated directly (14):
- Mrap2 (melanocortin 2 receptor accessory protein 2): enables, IBA; IEA; ISO
- P2ry1 (purinergic receptor P2Y1): enables, IDA PMID:11390975
- Grid1 (glutamate ionotropic receptor delta type subunit 1): contributes to, IEA; ISO
- Mrap (melanocortin 2 receptor accessory protein): enables, IBA
- Cbln1 (cerebellin 1 precursor): contributes to, IEA; ISO
- Pde4d (phosphodiesterase 4D): enables, IMP (has input UniProtKB:P18762; part of positive regulation of heart rate; part of adrenergic receptor signaling pathway) PMID:19801680
- Clec12b (C-type lectin domain family 12, member B): enables, IEA
- Nrxn3 (neurexin 3): contributes to, ISO
- Nrxn1 (neurexin 1): contributes to, ISO
- Prrt1 (proline-rich transmembrane protein 1): enables, IBA; ISO
- Ramp3 (receptor activity modifying protein 3): enables, ISO
- Cbln2 (cerebellin 2 precursor): contributes to, IEA; ISO
- Clec12a (C-type lectin domain family 12, member A): enables, IEA
- Grid2 (glutamate ionotropic receptor delta type subunit 2): contributes to, ISO

Identifier: GO:0030545
Parent terms: is a molecular function regulator activity
Child terms with annotated genes: signaling receptor activator activity (568); signaling receptor inhibitor activity (34); neurotransmitter receptor regulator activity (20)
